Organism: Saccharomyces cerevisiae S288C
Source: Saccharomyces Genome Database phenotype annotations (part 7 of 8)

Genes whose perturbation gives this phenotype, continued:
- SPP381: overexpression, large-scale survey PMID:21341307
- SPP382: overexpression, large-scale survey PMID:21341307
- SPP41: overexpression, large-scale survey PMID:21341307
- SPS1: null, competitive growth PMID:21191185; null, systematic mutation set PMID:23021432
- SPS18: overexpression, large-scale survey PMID:21341307
- SPT10: null, systematic mutation set PMID:21341307; null, systematic mutation set PMID:23021432; null, systematic mutation set PMID:24151994
- SPT16: overexpression, large-scale survey PMID:21341307
- SPT2: null, systematic mutation set PMID:24151994
- SPT20: null, systematic mutation set PMID:21341307; null, systematic mutation set PMID:23021432; null, systematic mutation set PMID:24151994
- SPT21: null, systematic mutation set PMID:21341307; null, systematic mutation set PMID:24151994
- SPT23: overexpression, large-scale survey PMID:21341307
- SPT3: null, systematic mutation set PMID:24151994
- SPT4: null, competitive growth PMID:21191185; null, systematic mutation set PMID:23021432; null, systematic mutation set PMID:24151994
- SPT5: overexpression, large-scale survey PMID:21341307
- SPT6: conditional, classical genetics, permissive temperature, moderate growth defect PMID:21094070
- SPT7: null, systematic mutation set PMID:21341307; null, systematic mutation set PMID:23021432
- SQS1: overexpression, large-scale survey PMID:21341307
- SRB4: overexpression, large-scale survey PMID:21341307
- SRB5: null, systematic mutation set PMID:23021432; null, systematic mutation set PMID:24151994
- SRB8: null, systematic mutation set PMID:24151994
- SRC1: overexpression, large-scale survey PMID:21341307
- SRF1: null, systematic mutation set PMID:21341307
- SRL1: overexpression, large-scale survey PMID:21341307
- SRM1: overexpression, classical genetics, "genetic tug-of-war" method to identify dosage-sensitive genes by measuring the copy number limit fo PMID:23275495
- SRO9: null, systematic mutation set PMID:21341307; null, systematic mutation set PMID:24151994; null, classical genetics, YPD PMID:33797855
- SRP1: overexpression, large-scale survey PMID:21341307
- SRP101: null, classical genetics PMID:1327299
- SRP102: null, classical genetics PMID:9679135
- SRP40 (Srp40p): overexpression, classical genetics, SD-raffinose + 2% galactose PMID:7762298
- SRS2: overexpression, large-scale survey PMID:21341307
- SRV2: overexpression, large-scale survey PMID:21341307; null, systematic mutation set PMID:21341307
- SSA4: null, systematic mutation set PMID:23021432
- SSE1: overexpression, classical genetics, permissive temperature (30°C), very slow growth PMID:15028727; overexpression, classical genetics, "genetic tug-of-war" method to identify dosage-sensitive genes by measuring the copy number limit fo PMID:23275495; null, systematic mutation set PMID:24151994
- SSF1: null, classical genetics PMID:18423200; null, systematic mutation set PMID:21341307
- SSF2: overexpression, large-scale survey PMID:21341307
- SSH1: null, classical genetics, elevated temperature (30°C), slow growth also observed at 37 deg C, and in the W303 but not the CEN.PK2 background PMID:10341424; overexpression, large-scale survey PMID:21341307; null, systematic mutation set PMID:24151994
- SSH4: overexpression, large-scale survey PMID:21341307
- SSK1: overexpression, large-scale survey PMID:21341307; null, classical genetics PMID:22882253
- SSK2: overexpression, large-scale survey PMID:21341307
- SSK22: overexpression, large-scale survey PMID:21341307; null, systematic mutation set PMID:24151994
- SSL1: conditional, classical genetics PMID:1340463; overexpression, large-scale survey PMID:21341307
- SSM4: null, systematic mutation set PMID:24151994
- SSN2: null, systematic mutation set PMID:23021432
- SSN3: null, systematic mutation set PMID:23021432
- SSN8: null, systematic mutation set PMID:23021432; null, systematic mutation set PMID:24151994
- SSO1: overexpression, large-scale survey PMID:21341307
- SSO2: overexpression, large-scale survey PMID:21341307
- SSQ1: null, systematic mutation set PMID:21341307; null, systematic mutation set PMID:23021432; null, systematic mutation set PMID:24151994
- SSU1: overexpression, large-scale survey PMID:21341307
- SSZ1: null, systematic mutation set PMID:21341307; null, systematic mutation set PMID:23021432; null, systematic mutation set PMID:24151994
- STB3: overexpression, classical genetics PMID:20385783; overexpression, large-scale survey PMID:21341307
- STB5: null, classical genetics, YPD PMID:30107458; null, classical genetics, high nitrogen low glucose PMID:30107458; null, classical genetics, low nitrogen high glucose PMID:30107458
- STE11: activation, classical genetics, slow growth relative to wt and to STE11-1 PMID:1628832; activation, heterozygous diploid, strong growth defect at 28 deg C PMID:17341836
- STE12: overexpression, large-scale survey PMID:21341307; overexpression, classical genetics, "genetic tug-of-war" method to identify dosage-sensitive genes by measuring the copy number limit fo PMID:23275495
- STE13: overexpression, large-scale survey PMID:21341307
- STE14: overexpression, large-scale survey PMID:21341307
- STE20: null, systematic mutation set PMID:21341307
- STE24: overexpression, large-scale survey PMID:21341307
- STE3: overexpression, large-scale survey PMID:21341307; null, systematic mutation set PMID:21341307
- STE4: overexpression, large-scale survey PMID:21341307
- STE5: overexpression, large-scale survey PMID:21341307
- STE6: overexpression, large-scale survey PMID:21341307
- STM1: null, systematic mutation set PMID:21341307
- STO1: null, systematic mutation set PMID:21341307; null, classical genetics PMID:22072789; null, systematic mutation set PMID:23021432; 1 more
- STP1: null, systematic mutation set PMID:24151994
- STP2: overexpression, large-scale survey PMID:21341307; null, systematic mutation set PMID:21341307
- STP22: overexpression, large-scale survey PMID:21341307; null, systematic mutation set PMID:23021432; null, systematic mutation set PMID:24151994
- STS1: overexpression, large-scale survey PMID:21341307
- STU1: overexpression, large-scale survey PMID:21341307
- STU2: overexpression, large-scale survey PMID:21341307
- SUA5: null, classical genetics PMID:1325384
- SUA7: reduction of function, classical genetics PMID:10733531; reduction of function, classical genetics, Slow growth at or above 25 °C; normal growth at 18 °C. PMID:10733531
- SUB1: null, systematic mutation set PMID:24151994
- SUC2 (beta-fructofuranosidase SUC2): null, systematic mutation set PMID:21341307
- SUF1: null, systematic mutation set, SCD (0.67% Bacto-yeast nitrogen base w/o amino acids 2% gluc PMID:24453985
- SUF10: null, systematic mutation set, low glucose (YP supplemented with 0.025% glucose) PMID:24453985
- SUF11: null, systematic mutation set, low glucose (YP supplemented with 0.025% glucose) PMID:24453985
- SUF2: null, systematic mutation set, low glucose (YP supplemented with 0.025% glucose) PMID:24453985
- SUF3: null, systematic mutation set, SCD (0.67% Bacto-yeast nitrogen base w/o amino acids 2% gluc PMID:24453985; null, systematic mutation set, low glucose (YP supplemented with 0.025% glucose) PMID:24453985
- SUF4: null, systematic mutation set, low glucose (YP supplemented with 0.025% glucose) PMID:24453985
- SUF7: null, systematic mutation set, low glucose (YP supplemented with 0.025% glucose) PMID:24453985
- SUF8: null, systematic mutation set, low glucose (YP supplemented with 0.025% glucose) PMID:24453985
- SUI1 (translation initiation factor eIF1): overexpression, large-scale survey PMID:21341307
- SUI2: overexpression, large-scale survey PMID:21341307
- SUI3: conditional, classical genetics, elevated temperature (36°C) PMID:16449648; overexpression, large-scale survey PMID:21341307
- SUL2: overexpression, large-scale survey PMID:21341307
- SUM1: overexpression, large-scale survey PMID:21341307
- SUP4: null, systematic mutation set, YPD PMID:24453985; null, systematic mutation set, low glucose (YP supplemented with 0.025% glucose) PMID:24453985
- SUP45: overexpression, large-scale survey PMID:21341307
- SUP54: null, systematic mutation set, YPD PMID:24453985; null, systematic mutation set, low glucose (YP supplemented with 0.025% glucose) PMID:24453985
- SUP56: null, systematic mutation set, YPD PMID:24453985; null, systematic mutation set, low glucose (YP supplemented with 0.025% glucose) PMID:24453985
- SUR1: overexpression, large-scale survey PMID:21341307
- SUR7: overexpression, large-scale survey PMID:21341307; null, systematic mutation set PMID:21341307
- SUV3: null, systematic mutation set PMID:21341307; null, systematic mutation set PMID:23021432
- SVP26: overexpression, large-scale survey PMID:21341307
- SWA2: overexpression, large-scale survey PMID:21341307; null, homozygous diploid PMID:22589700
- SWD1: null, systematic mutation set PMID:21341307; null, systematic mutation set PMID:24151994
- SWD3: null, systematic mutation set PMID:21341307; null, systematic mutation set PMID:24151994
- SWE1 (tyrosine protein kinase SWE1): overexpression, large-scale survey PMID:21341307; null, systematic mutation set PMID:21341307
- SWI3: null, systematic mutation set PMID:21341307; null, systematic mutation set PMID:24151994
- SWI4: null, classical genetics PMID:1832336; overexpression, large-scale survey PMID:21341307
- SWI5: overexpression, large-scale survey PMID:21341307
- SWI6: null, systematic mutation set PMID:21341307; null, systematic mutation set PMID:24151994
- SWM1: null, classical genetics, permissive temperature (30°C) PMID:12609981
- SWP1: overexpression, large-scale survey PMID:21341307
- SWS2: null, systematic mutation set PMID:21341307; null, systematic mutation set PMID:24151994
- SXM1: overexpression, large-scale survey PMID:21341307
- SYF1: overexpression, large-scale survey PMID:21341307
- SYM1: overexpression, large-scale survey PMID:21341307
- SYO1: null, classical genetics PMID:19806183; null, systematic mutation set PMID:21341307; null, systematic mutation set PMID:23021432; 1 more
- SYP1: overexpression, large-scale survey PMID:21341307
- TAD3: overexpression, large-scale survey PMID:21341307
- TAE1: null, systematic mutation set PMID:24151994
- TAF1: unspecified, classical genetics PMID:9154807; overexpression, large-scale survey PMID:21341307
- TAF13: unspecified, classical genetics PMID:10864925
- TAF14: overexpression, large-scale survey PMID:21341307; null, systematic mutation set PMID:21341307; null, systematic mutation set PMID:23021432
- TAF2: overexpression, large-scale survey PMID:21341307
- TAF4: overexpression, large-scale survey PMID:21341307
- TAP42: overexpression, large-scale survey PMID:21341307
- TAT1: overexpression, large-scale survey PMID:21341307
- TAT2 (aromatic amino acid transmembrane transporter TAT2): overexpression, large-scale survey PMID:21341307
- TCM62: null, systematic mutation set PMID:21341307
- TCO89: overexpression, large-scale survey PMID:21341307; null, systematic mutation set PMID:21341307; null, systematic mutation set PMID:24151994
- TCP1: overexpression, large-scale survey PMID:21341307
- TDA1: overexpression, large-scale survey PMID:21341307
- TDA11: overexpression, large-scale survey PMID:21341307
- TDA3: null, systematic mutation set PMID:21341307
- TDA4 (Tda4p): overexpression, large-scale survey PMID:21341307
- TDA7: overexpression, large-scale survey PMID:21341307
- TDA9: overexpression, large-scale survey PMID:21341307
- TDH1: null, systematic mutation set PMID:23021432
- TDH3: overexpression, classical genetics, "genetic tug-of-war" method to identify dosage-sensitive genes by measuring the copy number limit fo PMID:23275495; null, systematic mutation set PMID:24151994
- TDP1: null, systematic mutation set PMID:24151994
- TED1: overexpression, large-scale survey PMID:21341307; overexpression, classical genetics, "genetic tug-of-war" method to identify dosage-sensitive genes by measuring the copy number limit fo PMID:23275495
- TEF1: overexpression, classical genetics PMID:11290701; overexpression, classical genetics, "genetic tug-of-war" method to identify dosage-sensitive genes by measuring the copy number limit fo PMID:23275495; null, classical genetics, doubling time increased by ~50% PMID:38360885
- TEF2: overexpression, classical genetics PMID:11290701; overexpression, classical genetics, "genetic tug-of-war" method to identify dosage-sensitive genes by measuring the copy number limit fo PMID:23275495
- TEF4: null, systematic mutation set PMID:24151994
- TGL4: overexpression, large-scale survey PMID:21341307
- TGS1: null, systematic mutation set PMID:24151994
- THI7: null, systematic mutation set PMID:24151994
- THI72: overexpression, large-scale survey PMID:21341307
- THI73: overexpression, large-scale survey PMID:21341307
- THO1: overexpression, large-scale survey PMID:21341307
- THO2: null, systematic mutation set PMID:21341307; null, systematic mutation set PMID:23021432
- THP1 (Thp1p): null, systematic mutation set PMID:23021432; null, systematic mutation set PMID:24151994
- THP2 (Thp2p): overexpression, large-scale survey PMID:21341307; null, systematic mutation set PMID:24151994
- THP3 (Thp3p): null, systematic mutation set PMID:24151994
- THR1: null, systematic mutation set PMID:21341307
- THR4: null, systematic mutation set PMID:21341307
- THS1: overexpression, large-scale survey PMID:21341307
- TIF11 (translation initiation complex factor eIF1A): overexpression, large-scale survey PMID:21341307
- TIF3: null, systematic mutation set PMID:23021432
- TIF4631 (translation initiation factor eIF4G): null, classical genetics, permissive temperature (30°C) PMID:19806183; null, competitive growth PMID:21191185; overexpression, large-scale survey PMID:21341307; 2 more
- TIF4632 (translation initiation factor eIF4G): overexpression, large-scale survey PMID:21341307
- TIF5: conditional, classical genetics, elevated temperature (36°C) PMID:16449648
- TIM11: null, classical genetics PMID:11823415
- TIM17: repressible, classical genetics PMID:11344168
- TIM18: null, classical genetics PMID:10637294; null, systematic mutation set PMID:24151994
- TIM21 (Tim21p): overexpression, large-scale survey PMID:21341307
- TIM23: repressible, classical genetics PMID:11344168
- TIM44: repressible, classical genetics PMID:11344168; overexpression, large-scale survey PMID:21341307
- TIM50: overexpression, large-scale survey PMID:21341307
- TIM9: conditional, classical genetics PMID:12656987
- TIP41: overexpression, classical genetics, "genetic tug-of-war" method to identify dosage-sensitive genes by measuring the copy number limit fo PMID:23275495
- TIR1: overexpression, large-scale survey PMID:21341307
- TIS11 (Tis11p): overexpression, classical genetics PMID:8890739; overexpression, large-scale survey PMID:21341307
- TKL1: null, systematic mutation set PMID:24151994
- TLC1: null, classical genetics, decreased growth rate associated with senescence onset; returns to normal after survivor cells appea PMID:20057141; null, classical genetics PMID:26974669
- TLG1: overexpression, large-scale survey PMID:21341307
- TMA19: null, systematic mutation set PMID:24151994
- TMA20: null, systematic mutation set PMID:24151994
- TMA22: null, systematic mutation set PMID:24151994
- TMA23: null, systematic mutation set PMID:21341307
- TMN2: overexpression, large-scale survey PMID:21341307
- TMN3: overexpression, large-scale survey PMID:21341307
- TOD6: overexpression, large-scale survey PMID:21341307
- TOF2: overexpression, large-scale survey PMID:21341307
- TOK1: overexpression, large-scale survey PMID:21341307
- TOM1: null, classical genetics, permissive temperature (30°C) PMID:19806183; null, systematic mutation set PMID:23021432
- TOM20: null, classical genetics, permissive temperature (30°C), 2-fold reduction PMID:8132642; null, classical genetics PMID:8223428; overexpression, classical genetics, "genetic tug-of-war" method to identify dosage-sensitive genes by measuring the copy number limit fo PMID:23275495
- TOM40: overexpression, classical genetics, "genetic tug-of-war" method to identify dosage-sensitive genes by measuring the copy number limit fo PMID:23275495
- TOM5: null, systematic mutation set PMID:24151994
- TOM70: null, classical genetics PMID:8223428; null, classical genetics, elevated temperature (35°C) PMID:2177474; overexpression, classical genetics, "genetic tug-of-war" method to identify dosage-sensitive genes by measuring the copy number limit fo PMID:23275495
- TOM71 (protein channel TOM71): null, systematic mutation set PMID:21341307
- TOP1: null, classical genetics, doubling time is ~30% longer than for wild type PMID:2989818; null, classical genetics PMID:19806183; overexpression, large-scale survey PMID:21341307; 2 more
- TOP2 (DNA topoisomerase 2): overexpression, large-scale survey PMID:21341307
- TOP3 (DNA topoisomerase 3): null, classical genetics, relative growth rate decreased by ~1/3 relative to wild-type PMID:2546682; null, systematic mutation set PMID:21341307; null, systematic mutation set PMID:24151994
- TOS7: overexpression, large-scale survey PMID:21341307
- TOS8: overexpression, large-scale survey PMID:21341307
- TPA1: overexpression, large-scale survey PMID:21341307
- TPD3: null, systematic mutation set PMID:23021432
- TPK1: overexpression, classical genetics, "genetic tug-of-war" method to identify dosage-sensitive genes by measuring the copy number limit fo PMID:23275495
- TPK2: overexpression, classical genetics, "genetic tug-of-war" method to identify dosage-sensitive genes by measuring the copy number limit fo PMID:23275495
- TPK3: overexpression, classical genetics, "genetic tug-of-war" method to identify dosage-sensitive genes by measuring the copy number limit fo PMID:23275495
- TPM1: null, classical genetics PMID:2649250; null, systematic mutation set PMID:21341307; null, systematic mutation set PMID:24151994; 1 more
- TPO1: overexpression, large-scale survey PMID:21341307; null, systematic mutation set PMID:24151994
- TPO2: overexpression, large-scale survey PMID:21341307
- TPO4: overexpression, large-scale survey PMID:21341307
- TPS1: null, systematic mutation set PMID:24151994; null, classical genetics, synthetic with galactose (YNB +Gal) | standard (30°C), single-cell growth experiment PMID:33585476
- TPS2: null, systematic mutation set PMID:21341307
- TRF5: overexpression, large-scale survey PMID:21341307; null, systematic mutation set PMID:21341307
- TRK1 (Trk1p): null, systematic mutation set PMID:23021432
- TRM1: overexpression, large-scale survey PMID:21341307
- TRM44: overexpression, large-scale survey PMID:21341307
- TRM82: overexpression, large-scale survey PMID:21341307
- TRM9: null, systematic mutation set PMID:21341307; null, systematic mutation set PMID:23021432; null, systematic mutation set PMID:24151994; 1 more
- TRN1: null, systematic mutation set, low glucose (YP supplemented with 0.025% glucose) PMID:24453985
- TRP1: null, systematic mutation set PMID:24151994
- TRP2: null, systematic mutation set PMID:24151994
- TRP3: null, systematic mutation set PMID:24151994
- TRP4: null, systematic mutation set PMID:24151994
- TRP5: null, systematic mutation set PMID:24151994
- TRS65: null, systematic mutation set PMID:24151994
- TRZ1: overexpression, large-scale survey PMID:21341307
- TSC11: overexpression, large-scale survey PMID:21341307
- TSC13: overexpression, large-scale survey PMID:21341307
- TSR2: null, systematic mutation set PMID:21341307; null, systematic mutation set PMID:24151994
- TSR3: null, classical genetics, permissive temperature (30°C) PMID:19806183; null, systematic mutation set PMID:24151994
- TTI1: overexpression, large-scale survey PMID:21341307
- TUB1: overexpression, large-scale survey PMID:21341307; null, heterozygous diploid PMID:31574570
- TUB2: overexpression, classical genetics, SD-raffinose + 2% galactose PMID:7762298; reduction of function, classical genetics PMID:12181356; overexpression, classical genetics, "genetic tug-of-war" method to identify dosage-sensitive genes by measuring the copy number limit fo PMID:23275495; 2 more
- TUB3: overexpression, classical genetics, "genetic tug-of-war" method to identify dosage-sensitive genes by measuring the copy number limit fo PMID:23275495
- TUB4: conditional, classical genetics, permissive temperature (25°C) PMID:21700874
- TUF1: overexpression, large-scale survey PMID:21341307; null, systematic mutation set PMID:21341307; null, systematic mutation set PMID:23021432
- TUL1: overexpression, large-scale survey PMID:21341307
- TUM1: overexpression, large-scale survey PMID:21341307; null, systematic mutation set PMID:21341307; null, systematic mutation set PMID:24151994
- TUP1: null, systematic mutation set PMID:23021432; null, systematic mutation set PMID:24151994
- TVP15: overexpression, large-scale survey PMID:21341307
- TVP18 (Tvp18p): overexpression, large-scale survey PMID:21341307; null, systematic mutation set PMID:23021432; null, systematic mutation set PMID:24151994
- TVP23: overexpression, large-scale survey PMID:21341307
- TVP38: overexpression, large-scale survey PMID:21341307
- TVS1: overexpression, large-scale survey PMID:21341307
- TYE7: overexpression, large-scale survey PMID:21341307
- TYR1: null, systematic mutation set PMID:21341307
- UAF30: null, classical genetics PMID:11500378; null, systematic mutation set PMID:21341307; null, systematic mutation set PMID:23021432; 1 more
- UBA1: overexpression, large-scale survey PMID:21341307
- UBA2: overexpression, large-scale survey PMID:21341307
- UBA4: null, systematic mutation set PMID:21341307
- UBC4: null, systematic mutation set PMID:24151994
- UBC8: overexpression, large-scale survey PMID:21341307
- UBI4: overexpression, classical genetics PMID:33662424
- UBP1: overexpression, large-scale survey PMID:21341307
- UBP10: overexpression, large-scale survey PMID:21341307
- UBP12: overexpression, large-scale survey PMID:21341307
- UBP15: overexpression, large-scale survey PMID:21341307; null, systematic mutation set PMID:21341307
- UBP2: overexpression, large-scale survey PMID:21341307
- UBP3: overexpression, large-scale survey PMID:21341307; null, systematic mutation set PMID:21341307; null, systematic mutation set PMID:24151994
- UBP9: overexpression, large-scale survey PMID:21341307
- UBS1: overexpression, large-scale survey PMID:21341307
- UBX4: overexpression, large-scale survey PMID:21341307; null, systematic mutation set PMID:24151994
- UBX5: overexpression, large-scale survey PMID:21341307
- UBX6: overexpression, large-scale survey PMID:21341307
- UBX7: overexpression, large-scale survey PMID:21341307
- UFD2: overexpression, large-scale survey PMID:21341307; null, systematic mutation set PMID:21341307; null, systematic mutation set PMID:24151994
- UFD4: overexpression, large-scale survey PMID:21341307
- UFO1: overexpression, large-scale survey PMID:21341307
- UGO1: null, systematic mutation set PMID:21341307; null, systematic mutation set PMID:23021432; null, systematic mutation set PMID:24151994
- UIP5: overexpression, large-scale survey PMID:21341307
- ULP1: overexpression, large-scale survey PMID:21341307
- ULP2: overexpression, large-scale survey PMID:21341307; reduction of function, classical genetics, strong slow growth phenotype; further exacerbated by F839D mutation in Csm1-binding domain PMID:29903909; reduction of function, classical genetics, slow growth PMID:29903909
- UME6: null, systematic mutation set PMID:21341307; null, systematic mutation set PMID:24151994
- UMP1: null, classical genetics, permissive temperature (30°C) PMID:17911101; null, systematic mutation set PMID:23021432; null, systematic mutation set PMID:24151994
- URA10: overexpression, large-scale survey PMID:21341307
- URA4: overexpression, large-scale survey PMID:21341307; null, systematic mutation set PMID:21341307
- URA7: null, classical genetics PMID:8121398; null, systematic mutation set PMID:24151994
- URA8: null, classical genetics PMID:8121398
- URE2: null, systematic mutation set PMID:21341307; null, systematic mutation set PMID:24151994; null, classical genetics PMID:34152451
- URM1: null, systematic mutation set PMID:21341307; null, systematic mutation set PMID:24151994
- USA1: overexpression, large-scale survey PMID:21341307
- USO1: overexpression, large-scale survey PMID:21341307
- USV1: overexpression, classical genetics PMID:18667581
- UTP14 (Utp14p): overexpression, large-scale survey PMID:21341307
- UTP21 (rRNA-processing protein UTP21): overexpression, large-scale survey PMID:21341307
- UTP22 (rRNA-processing protein UTP22): overexpression, large-scale survey PMID:21341307
- UTP25: repressible, classical genetics PMID:20884785; overexpression, large-scale survey PMID:21341307
- UTP5: overexpression, large-scale survey PMID:21341307
- UTP7: overexpression, large-scale survey PMID:21341307
- VAC17: overexpression, large-scale survey PMID:21341307; null, systematic mutation set PMID:24151994
- VAC7: overexpression, large-scale survey PMID:21341307
- VAC8: null, systematic mutation set PMID:21341307; null, systematic mutation set PMID:24151994
- VAM3: null, systematic mutation set PMID:24151994
- VAM7: null, systematic mutation set PMID:21341307; null, systematic mutation set PMID:24151994
- VAN1: overexpression, large-scale survey PMID:21341307; null, systematic mutation set PMID:21341307; null, systematic mutation set PMID:24151994
- VAR1: reduction of function, classical genetics PMID:6250484
- VAS1: overexpression, large-scale survey PMID:21341307
- VBA1: overexpression, large-scale survey PMID:21341307
- VBA2: overexpression, large-scale survey PMID:21341307
- VHS1: overexpression, large-scale survey PMID:21341307
- VID22 (Vid22p): null, systematic mutation set PMID:24151994
- VID27: null, systematic mutation set PMID:21341307
- VID28: overexpression, large-scale survey PMID:21341307; null, systematic mutation set PMID:21341307
- VID30: overexpression, large-scale survey PMID:21341307
- VIP1: null, systematic mutation set PMID:21341307
- VMA1: overexpression, large-scale survey PMID:21341307; null, systematic mutation set PMID:21341307
- VMA10: null, systematic mutation set PMID:21341307; null, systematic mutation set PMID:23021432
- VMA11: null, systematic mutation set PMID:21341307; null, systematic mutation set PMID:23021432; null, systematic mutation set PMID:24151994
- VMA13: null, systematic mutation set PMID:21341307; null, systematic mutation set PMID:23021432; null, systematic mutation set PMID:24151994
- VMA16: null, classical genetics PMID:15907326; null, systematic mutation set PMID:21341307; null, systematic mutation set PMID:23021432
- VMA2: null, systematic mutation set PMID:21341307; null, systematic mutation set PMID:23021432; null, classical genetics, phosphate starvation PMID:23371743
- VMA21 (Vma21p): null, systematic mutation set PMID:21341307; null, systematic mutation set PMID:24151994
- VMA22: null, systematic mutation set PMID:21341307; null, systematic mutation set PMID:23021432
- VMA3: null, classical genetics PMID:15907326; overexpression, large-scale survey PMID:21341307; null, systematic mutation set PMID:23021432; 2 more
- VMA4: null, systematic mutation set PMID:21341307; null, systematic mutation set PMID:23021432
- VMA5: null, systematic mutation set PMID:21341307; null, systematic mutation set PMID:23021432; null, systematic mutation set PMID:24151994
- VMA6: overexpression, large-scale survey PMID:21341307; null, systematic mutation set PMID:23021432; null, systematic mutation set PMID:24151994
- VMA7: null, systematic mutation set PMID:21341307; null, systematic mutation set PMID:23021432; null, systematic mutation set PMID:24151994
- VMA8 (H(+)-transporting V1 sector ATPase subunit D): overexpression, large-scale survey PMID:21341307; null, systematic mutation set PMID:23021432; null, systematic mutation set PMID:24151994
- VPH2: overexpression, large-scale survey PMID:21341307; null, systematic mutation set PMID:21341307; null, systematic mutation set PMID:23021432; 1 more

Phenotype: vegetative growth: decreased rate
Growth under standard culture conditions (liquid or solid media).
Child terms with annotated genes: vegetative growth: decreased rate (ethanol) (2); vegetative growth: decreased rate (furfural) (1); vegetative growth: decreased rate (acetic acid | furfural | phenol) (4); vegetative growth: decreased rate (zinc sulfate) (1); vegetative growth: decreased rate (manganese(2+)) (1); vegetative growth: decreased rate (hydrogen peroxide) (1); vegetative growth: decreased rate (arginine) (1); vegetative growth: decreased rate (galactose) (81); vegetative growth: decreased rate (sodium chloride) (8); vegetative growth: decreased rate (1,4-dithiothreitol) (40); vegetative growth: decreased rate (dTMP) (1); vegetative growth: decreased rate (5-methyltryptophan) (1)
